Organism: Homo sapiens
Source: Probes & Drugs

Targets (6):
- APH1A (aph-1A gamma-secretase subunit): cellular pActivity 6.4
- PSENEN (presenilin enhancer, gamma-secretase subunit): cellular pActivity 6.4
- APH1B (aph-1B gamma-secretase subunit): cellular pActivity 6.4
- NCSTN (nicastrin): cellular pActivity 6.4
- PSEN2 (presenilin 2): cellular pActivity 6.4
- PSEN1 (presenilin 1): cellular pActivity 6.4

Compound: PD128161
